# basal dendrite morphogenesis

Organism: Rattus norvegicus
Source: Gene Ontology annotations
Aspect: biological process
Evidence codes: IMP mutant phenotype; ISO sequence orthology

The process in which the anatomical structures of a basal dendrite are generated and organized.

Genes annotated directly (1):
- Taok2 (TAO kinase 2): involved in, IMP (occurs in cerebral cortex neuron; occurs in cortical layer II; results in morphogenesis of dendritic branch; results in development of dendritic tree; occurs in cerebral cortex neuron) PMID:22683681; ISO

Further genes annotated to more specific terms (2):
- Nrp1 (neuropilin 1)
- Sema3a (semaphorin 3A)

Identifier: GO:0150019
Parent terms: is a dendrite morphogenesis; part of basal dendrite development
Child terms with annotated genes: basal dendrite arborization (3)
